Organism: Homo sapiens
Source: Harmonizome dataset DGIdb Drug Targets 2026
Set type: drug
Association: protein-drug associations by data aggregation and curation
Measurement: association by data aggregation

Genes (14):
- UGT2B7 (UDP glucuronosyltransferase family 2 member B7)
- KCNE2 (potassium voltage-gated channel subfamily E regulatory subunit 2)
- CYP2E1 (cytochrome P450 family 2 subfamily E member 1)
- KCNE1 (potassium voltage-gated channel subfamily E regulatory subunit 1)
- BAX (BCL2 associated X, apoptosis regulator)
- HLA-B (major histocompatibility complex, class I, B)
- CCL18 (C-C motif chemokine ligand 18)
- G6PD (glucose-6-phosphate dehydrogenase)
- CYP1A2 (cytochrome P450 family 1 subfamily A member 2)
- CYP2D6 (cytochrome P450 family 2 subfamily D member 6 (gene/pseudogene))
- CYP2C9 (cytochrome P450 family 2 subfamily C member 9)
- CYP2C19 (cytochrome P450 family 2 subfamily C member 19)
- HSD17B10 (hydroxysteroid 17-beta dehydrogenase 10)
- CYP3A4 (cytochrome P450 family 3 subfamily A member 4)

Gene list: CIPROFLOXACIN
A quinolone that is quinolin-4(1H)-one bearing cyclopropyl, carboxylic acid, fluoro and piperazin-1-yl substituents at positions 1, 3, 6 and 7, respectively. (Chemical Entities of Biological Interest Ontology, CHEBI_100241)
Link: https://dgidb.org/results?searchType=drug&searchTerms=CIPROFLOXACIN
